increased thickness of the ectoderm
Xenopus laevis, Xenbase phenotype annotations

An increase in the thickness of the ectoderm.

Identifier: XPO:0103913
Synonyms: thickened ectoderm

Genes whose perturbation gives this phenotype (4):
- vangl2.S (VANGL planar cell polarity protein 2 S homeolog): morpholino injection PMID:26079437
- dvl2.L (dishevelled segment polarity protein 2 L homeolog): mRNA injection PMID:26079437
- vangl2.L (VANGL planar cell polarity protein 2 L homeolog): morpholino injection PMID:26079437
- dvl2.S (dishevelled segment polarity protein 2 S homeolog): mRNA injection PMID:26079437
